Organism: Homo sapiens
Source: Harmonizome dataset GO Biological Process Annotations 2025
Set type: biological process
Association: gene-biological process associations from curated gene annotations
Measurement: association by literature curation

Genes (18):
CLCF1, TNFRSF1B, LOC102724023, ZNF365, TENM4, ID2, BMP2, TGFB1, PTPRZ1, BIN1, NOTCH1, MDK, SERPINE2, EGR2, IL34, CXCR4, DICER1, PTN

Set: positive regulation of glial cell differentiation
Any process that activates or increases the frequency, rate or extent of glia cell differentiation. (Gene Ontology, GO_0045687)
Link: http://amigo.geneontology.org/amigo/term/GO:0045687
